diabetes mellitus; diabetes mellitus, type 2;
Homo sapiens, Harmonizome dataset GAD Gene-Disease Associations

disease cluster belonging to disease group unknown (Genetic Association Database)

Set type: disease
Association: gene-disease associations curated from genetic association studies
Measurement: genetic association by data aggregation from genome-wide association and other genetic association studies

Genes (19):
- ADAMTS9 (ADAM metallopeptidase with thrombospondin type 1 motif 9)
- CAMK1D (calcium/calmodulin dependent protein kinase ID)
- CDC123 (cell division cycle 123)
- CDKAL1 (CDKAL1 threonylcarbamoyladenosine tRNA methylthiotransferase)
- CDKN2A (cyclin dependent kinase inhibitor 2A)
- CDKN2B (cyclin dependent kinase inhibitor 2B)
- FTO (FTO alpha-ketoglutarate dependent dioxygenase)
- HHEX (hematopoietically expressed homeobox)
- IDE (insulin degrading enzyme)
- IGF2BP2 (insulin like growth factor 2 mRNA binding protein 2)
- JAZF1 (JAZF zinc finger 1)
- KCNJ11 (potassium inwardly rectifying channel subfamily J member 11)
- LGR5 (leucine rich repeat containing G protein-coupled receptor 5)
- NOTCH2 (notch receptor 2)
- PPARG (peroxisome proliferator activated receptor gamma)
- TCF7L2 (transcription factor 7 like 2)
- THADA (THADA armadillo repeat containing)
- TSPAN1 (tetraspanin 1)
- WFS1 (wolframin ER transmembrane glycoprotein)
